Organism: Mus musculus
Source: miEAA, miRPathDB GO Biological process mature

microRNAs (6):
- mmu-miR-126a-5p
- mmu-miR-133b-3p
- mmu-miR-135a-5p
- mmu-miR-135b-5p
- mmu-miR-27a-5p
- mmu-miR-501-5p

microRNA set: regulation of developmental process
